Relations of Homo sapiens MLXIPL in curated interaction databases, through Pathway Commons

MLXIPL interacts with CARM1 (BioGRID) [PMID 34461288]; CAV1 (BioGRID) [PMID 34461288]; CHD4 (BioGRID) [PMID 34461288]; CIC (BioGRID) [PMID 29844126]; CNTN2 (BioGRID) [PMID 34461288]; COMT (BioGRID) [PMID 34461288]; CRY1 (BioGRID) [PMID 32246987]; DDB1 (BioGRID) [PMID 32246987]; DDIT3 (BioGRID) [PMID 34461288]; DVL1 (BioGRID) [PMID 34461288]; EGFR (BioGRID) [PMID 28065597]; EP300 (BioGRID) [PMID 34461288]; ESR2 (BioGRID) [PMID 29509190]; EVC2 (IntAct/BioGRID) [PMID 26638075]; FABP1 (BioGRID) [PMID 34461288]; FASN (BioGRID) [PMID 34461288]; FBP2 (BioGRID) [PMID 34461288]; GATA4 (BioGRID) [PMID 34461288]; GRB2 (BioGRID) [PMID 21988832]; GTF2B (BioGRID) [PMID 34461288]; H4C1 (BioGRID) [PMID 30804502]; H4C11 (BioGRID) [PMID 30804502]; H4C12 (BioGRID) [PMID 30804502]; H4C13 (BioGRID) [PMID 30804502]; H4C14 (BioGRID) [PMID 30804502].
MLXIPL interacts with H4C15 (BioGRID) [PMID 30804502]; H4C16 (BioGRID) [PMID 30804502]; H4C2 (BioGRID) [PMID 30804502]; H4C3 (BioGRID) [PMID 30804502]; H4C4 (BioGRID) [PMID 30804502]; H4C5 (BioGRID) [PMID 30804502]; H4C6 (BioGRID) [PMID 30804502]; H4C8 (BioGRID) [PMID 30804502]; H4C9 (BioGRID) [PMID 30804502]; HNRNPH1 (BioGRID) [PMID 26760575]; KAT5 (BioGRID) [PMID 34461288]; KLK10 (BioGRID) [PMID 34461288]; MBD2 (BioGRID) [PMID 34461288]; MLX (IntAct/BioGRID/HPRD) [PMID 11230181, 20382893, 28514442, 33961781]; MTOR (BioGRID) [PMID 25332233]; MYOD1 (BioGRID) [PMID 34461288]; NR1H4 (BioGRID) [PMID 34461288]; PDX1 (BioGRID) [PMID 34461288]; PGRMC2 (HPRD) [PMID 15163635]; PHF2 (BioGRID) [PMID 34461288]; PNPLA3 (BioGRID) [PMID 34461288]; PRKAA2 (BioGRID) [PMID 34461288]; RETSAT (BioGRID) [PMID 34461288]; SFN (IntAct) [PMID 36931259]; SMURF2 (BioGRID) [PMID 31409643].
MLXIPL interacts with STK11 (BioGRID) [PMID 34461288]; TRIB1 (BioGRID) [PMID 34461288]; XPO1 (BioGRID) [PMID 26673895, 34461288]; YWHAG (IntAct/BioGRID) [PMID 36931259]; YWHAH (IntAct/BioGRID) [PMID 36931259]; YWHAQ (IntAct/BioGRID) [PMID 36931259]; YWHAZ (BioGRID) [PMID 36931259]; ZRANB1 (BioGRID) [PMID 35944360].
MLXIPL is in a complex with MLX (IntAct) [PMID 14681455, 17148476, 24384812].